# PMC5310720 F1

Organism: Homo sapiens
Source: Enrichr library PFOCR Pathways 2023
Set type: genes read from a pathway figure of a published paper
Resource: https://pfocr.wikipathways.org/

Genes (10):
GAK, PINK1, WDR45, SYT11, VPS35, SYNJ1, SMPD1, FBXO7, GBA1, ATP13A2

Study: PMC5310720
